# CENP-A containing chromatin

Organism: Schizosaccharomyces pombe
Source: Gene Ontology annotations
Aspect: cellular component
Evidence codes: EXP inferred from experiment; IBA biological aspect of ancestor; IDA direct assay

The specialized chromatin located in the centromeric core region or the entire centromeric region in organisms with point centromeres, which is enriched for CENP-A-containing nucleosomes. This chromatin forms a 3-dimensional structure which provides a platform for kinetochore assembly and microtubule attachment.

Genes annotated directly (10):
- ccp1 (CENP-A histone disassembly chaperone Ccp1): is active in, EXP (existence overlaps mitotic interphase) PMID:27666591
- clr2 (SHREC complex subunit Clr2): is active in, IDA PMID:17289569
- cnd2 (condensin complex non-SMC subunit Cnd2): is active in, IDA PMID:21633354
- cnp1 (centromere-specific histone H3 CENP-A): is active in, IDA PMID:17677001
- dis2 (type 1 serine/threonine-protein phosphatase catalytic subunit Dis2): is active in, IDA PMID:17895368
- hrp1 (CENP-A chaperone, CHD family Hrp1): is active in, IDA (existence overlaps mitotic S phase) PMID:15908586
- lem2 (LEM domain nuclear inner membrane protein Heh1/Lem2): is active in, EXP PMID:27334362; IDA PMID:27451393
- moa1 (meikin): is active in, IDA (existence overlaps meiotic prophase I) PMID:16325576; IDA (existence overlaps meiotic metaphase I) PMID:16325576
- nse4 (non-structural maintenance of chromosome element 4): is active in, IDA PMID:26446992
- nur1 (protein nur1): is active in, IDA PMID:27451393; IBA

Further genes annotated to more specific terms (3):
hht1, hht2, hht3

Identifier: GO:0061638
Synonyms: centromeric core region chromatin; chromatin containing CENP-A
Parent terms: is a chromatin; part of chromosome, centromeric core domain
Child terms with annotated genes: CENP-A containing nucleosome (4)
